regulation of establishment of endothelial barrier
Bos taurus, Gene Ontology annotations

Any process that modulates the frequency, rate or extent of establishment of endothelial barrier.

Identifier: GO:1903140
Parent terms: is a regulation of endothelial cell development
Regulates: regulates establishment of endothelial barrier
Child terms with annotated genes: negative regulation of establishment of endothelial barrier (1); positive regulation of establishment of endothelial barrier (4)
Aspect: biological process
Evidence codes: IEA electronic annotation; ISS sequence or structural similarity

Genes annotated directly (4):
- IL1B (interleukin 1 beta): involved in, IEA
- ROCK2 (Rho associated coiled-coil containing protein kinase 2): involved in, IEA
- TNFRSF1A (TNF receptor superfamily member 1A): involved in, IEA
- ZDHHC21 (zinc finger DHHC-type palmitoyltransferase 21): involved in, ISS

Further genes annotated to more specific terms (5):
- RHOB (ras homolog family member B)
- S1PR2 (sphingosine-1-phosphate receptor 2)
- F11R (F11 receptor)
- PROC (protein C, inactivator of coagulation factors Va and VIIIa)
- CDH5 (cadherin 5)
